microRNA set: negative regulation of hydrogen peroxide-induced cell death (GO:1903206)
Species: Homo sapiens
Database: miEAA, GO Annotations mature

microRNAs (3):
hsa-miR-92a-3p, hsa-miR-133a-3p, hsa-miR-17-3p
